Organism: Homo sapiens
Source: Enrichr library PFOCR Pathways 2023
Set type: genes read from a pathway figure of a published paper
Resource: https://pfocr.wikipathways.org/

Genes (9):
- BCL10 (BCL10 immune signaling adaptor)
- BLNK (B cell linker)
- CARD11 (caspase recruitment domain family member 11)
- CD19 (CD19 molecule)
- CD79A (CD79a molecule)
- LYN (LYN proto-oncogene, Src family tyrosine kinase)
- MALT1 (MALT1 paracaspase)
- PTEN (phosphatase and tensin homolog)
- SYK (spleen associated tyrosine kinase)

Set: PMC5382109 F2
Study: PMC5382109
